Sus verrucosus: curated Gene Ontology annotations
Source: UniProt-GOA
Evidence codes: ISS sequence or structural similarity

mitochondrial inner membrane (cellular component, GO:0005743)
- MT-CYB (Cytochrome b): located in, ISS
